Disease: Experimental Liver Neoplasms
Species: Homo sapiens
Database: Rat Genome Database disease ontology annotations
Description: Experimentally induced tumors of the LIVER.
Identifier: DOID:9001586
Synonyms: experimental hepatoma; Experimental Hepatomas; Experimental Liver Neoplasm; Morris Hepatoma; Novikoff hepatoma
Parent terms: is a Experimental Neoplasms; is a Liver Neoplasms
Evidence codes: EXP inferred from experiment; IMP mutant phenotype; ISO sequence orthology

Genes annotated directly (166):
- SOCS1: EXP from CTD PMID:15197228
- MIR708: EXP from CTD PMID:21035526
- TSC22D1: EXP from CTD PMID:15833021
- CD63: EXP from CTD PMID:11420682
- STAT3 (signal transducer and activator of transcription 3): EXP from CTD PMID:26297436
- CCNDBP1: EXP from CTD PMID:16501603
- CDKN1C: ISO PMID:26606000; ISO PMID:3965145 | disease progression, ISO PMID:19533683
- PRDX1: EXP from CTD PMID:27517622
- SPP1: EXP from CTD PMID:11420682
- HGF: EXP from CTD PMID:11896611
- TNF: EXP from CTD PMID:28100771 | disease progression, ISO PMID:26569409 | treatment, IMP PMID:9063767
- APOC2: EXP from CTD PMID:11420682
- MIR429: EXP from CTD PMID:21035526
- ALAS2 (5'-aminolevulinate synthase 2): EXP from CTD PMID:11420682
- RB1: EXP from CTD PMID:17854601
- MIRLET7E: EXP from CTD PMID:21035526
- RGN: EXP from CTD PMID:11420682
- MIR30B: EXP from CTD PMID:21035526
- MMP2: EXP from CTD PMID:30603057; ISO PMID:19528495; ISO PMID:19539802
- MIR10A: EXP from CTD PMID:21035526
- CYP2C8: ISO from CTD PMID:11420682
- MIRLET7B: EXP from CTD PMID:21035526
- IL6: EXP from CTD PMID:26297436 | disease progression, ISO PMID:26569409
- MIR598: EXP from CTD PMID:21035526
- PTGR1: ISO PMID:24853774
- MIR212 (microRNA 212): EXP from CTD PMID:21035526
- H19 (H19 imprinted maternally expressed transcript): EXP from CTD PMID:11420682; ISO PMID:15352122
- MIR18A: EXP from CTD PMID:21035526
- APOA4: EXP from CTD PMID:11420682
- ESR1: EXP from CTD PMID:35044086
- MIRLET7I: EXP from CTD PMID:21035526
- MIR760: EXP from CTD PMID:21035526
- CPS1: severity, ISO PMID:3387993
- CYP2A7: ISO from CTD PMID:11420682
- CYP2E1: EXP from CTD PMID:18056438
- HTR2C: ISO PMID:17258772
- MIR30D: EXP from CTD PMID:21035526
- VIM: ISO PMID:19199359
- GSTP1: EXP from CTD PMID:20188851; ISO PMID:12016164; ISO PMID:3965145
- ADSL: ISO PMID:2937404
- NR1I3 (nuclear receptor subfamily 1 group I member 3): EXP from CTD PMID:17172636
- MIR340: EXP from CTD PMID:21035526
- RAD51: ISO PMID:17219426
- SYT13: treatment, ISO PMID:20840848
- CDH1: EXP from CTD PMID:20118494
- SNX27: EXP from CTD PMID:36029209
- CYP1A1: ISO PMID:22687991
- HAT1: ISO PMID:17182829
- TGFA: EXP from CTD PMID:9079223; ISO PMID:16734725
- ARID1A: disease progression, ISO PMID:26569409
- COPS5: ISO PMID:26606000
- DTYMK: ISO PMID:6244089
- TK1: EXP from CTD PMID:11420682
- MIRLET7D: EXP from CTD PMID:21035526
- MIR186: EXP from CTD PMID:21035526
- GRP: EXP from CTD PMID:2910524
- BCL2L1: EXP from CTD PMID:10426811; ISO PMID:22414765
- MIR26A1: EXP from CTD PMID:21035526
- IGF2R (insulin like growth factor 2 receptor): ISO PMID:15057872; ISO PMID:9652747
- MIR98: EXP from CTD PMID:21035526
- IGF2: treatment, ISO PMID:22425635
- HRAS: EXP from CTD PMID:20118494
- KAT6A: ISO PMID:17083329
- MIR196B: EXP from CTD PMID:21035526
- NR1H4: susceptibility, ISO PMID:17283114
- CCL20: EXP from CTD PMID:30603057
- TNFRSF10B: EXP from CTD PMID:18079962
- BAK1: EXP from CTD PMID:28100771
- NQO1: ISO PMID:27867096
- TP53: EXP from CTD PMID:10626228; ISO from CTD PMID:28100771
- EPHX1: ISO PMID:7260898
- MIR339: EXP from CTD PMID:21035526
- PML: EXP from CTD PMID:20377131
- ATP7A: EXP from CTD PMID:23792645
- CYP1A2: EXP from CTD PMID:11376689
- MIR338: EXP from CTD PMID:21035526
- NRAS: IMP PMID:16286660
- BIRC5: ISO PMID:18246794
- MYC (MYC proto-oncogene, bHLH transcription factor): EXP from CTD PMID:11280770; ISO PMID:3335218
- JAK2: EXP from CTD PMID:28100771
- TGFB1: EXP from CTD PMID:28100771
- MIR145 (microRNA 145): EXP from CTD PMID:21035526
- MMP9: ISO PMID:19528495; ISO PMID:19539802
- MIR300: EXP from CTD PMID:21035526
- MIR301A: EXP from CTD PMID:21035526
- MIR409 (microRNA 409): EXP from CTD PMID:21035526
- GJB1: EXP from CTD PMID:18308698; ISO PMID:1336494
- MIR92B: EXP from CTD PMID:21035526
- FOXP4-AS1: EXP from CTD PMID:34545456
- CYP2F1: ISO from CTD PMID:11420682
- MIR483: EXP from CTD PMID:21035526
- MET (MET proto-oncogene, receptor tyrosine kinase): EXP from CTD PMID:11956651
- PLCL1: disease progression, ISO PMID:19533683
- CCNB1: ISO PMID:17342310
- GJB2: ISO PMID:1336494
- RXRA (retinoid X receptor alpha): ISO PMID:17786350
- SQLE: EXP from CTD PMID:11420682
- CCNG2: ISO PMID:27982046
- MIR30E (microRNA 30e): EXP from CTD PMID:21035526
- ARRB2: ISO PMID:21167192
- NOS2: ISO PMID:10383909
- MIR383: EXP from CTD PMID:21035526
- MIR99B: EXP from CTD PMID:21035526
- AFP: EXP from CTD PMID:24012840
- MIR324: EXP from CTD PMID:21035526
- MIR505: EXP from CTD PMID:21035526
- CP: EXP from CTD PMID:23792645
- MIR335: EXP from CTD PMID:21035526
- PPAT: EXP from CTD PMID:761203
- CDKN1A: ISO PMID:8640740
- FOXM1: EXP from CTD PMID:15082532
- MAPK1: EXP from CTD PMID:28100771
- CTNNB1: EXP from CTD PMID:11280770
- NOTCH1: ISO PMID:18942116
- KRAS: EXP from CTD PMID:8603461 | disease progression, ISO PMID:19533683
- MIR206: EXP from CTD PMID:21035526
- CXCL9 (C-X-C motif chemokine ligand 9): EXP from CTD PMID:11420682
- CAD: ISO PMID:13618893
- RRM1: ISO PMID:15224347
- TEK: EXP from CTD PMID:11956651
- CDKN1B: disease progression, ISO PMID:19533683
- MIR30A: EXP from CTD PMID:21035526
- MIR200B: EXP from CTD PMID:21035526
- IKBKG: EXP from CTD PMID:30737368
- MIR181D (microRNA 181d): EXP from CTD PMID:21035526
- MIR331: EXP from CTD PMID:21035526
- CCNG1: ISO PMID:27982046
- AGPS: ISO PMID:7407223
- SLC7A5: ISO PMID:17498859
- ENO2: EXP from CTD PMID:2910524
- KDR: EXP from CTD PMID:11956651
- PPP2CA: ISO PMID:2562181
- SLC31A1 (solute carrier family 31 member 1): EXP from CTD PMID:23792645
- MIR671: EXP from CTD PMID:21035526
- BCL2: EXP from CTD PMID:10426811
- FAS: EXP from CTD PMID:30737368
- MIR181C (microRNA 181c): EXP from CTD PMID:21035526
- RRAS2: EXP from CTD PMID:21147764
- MIR539: EXP from CTD PMID:21035526
- CCND1: EXP from CTD PMID:28100771; ISO PMID:17055752
- MIR652: EXP from CTD PMID:21035526
- INSR (insulin receptor): disease progression, ISO PMID:15520221
- BBC3: EXP from CTD PMID:28100771
- MIR34A: EXP from CTD PMID:21035526
- DHODH: ISO PMID:6331524
- XDH: ISO PMID:3460692
- MAPK3: EXP from CTD PMID:28100771
- GLUL: EXP from CTD PMID:20118494
- SERPINA1: ISO PMID:10569800
- F12: EXP from CTD PMID:11420682
- CD40LG: ISO PMID:19035311
- RIDA: ISO PMID:12939504
- SOX4: EXP from CTD PMID:21147764
- MIR221: EXP from CTD PMID:21035526
- MIR26B: EXP from CTD PMID:21035526
- MIR125A: EXP from CTD PMID:21035526
- MFGE8: EXP from CTD PMID:11420682
- MIR151A (microRNA 151a): ISO from CTD PMID:21035526
- PEMT: ISO PMID:7929120
- ATP7B: EXP from CTD PMID:23792645
- MIR195 (microRNA 195): EXP from CTD PMID:21035526
- MPEG1 (macrophage expressed 1): EXP from CTD PMID:11420682
- ABCB11: ISO PMID:15853769
- MAP2K1: ISO PMID:15520221
- MIR183: EXP from CTD PMID:21035526
- MIR193A: ISO PMID:30165047
